Organism: Mus musculus
Source: Mouse Genome Informatics, Mammalian Phenotype annotations of single-gene genotypes

Genes whose perturbation gives this phenotype (40):
- b2b2362Clo: b2b2362Clo/b2b2362Clo
- Cep135 (centrosomal protein 135): Cep135<em1(IMPC)J>/Cep135<em1(IMPC)J>
- Trim71 (tripartite motif-containing 71): Trim71<Gt(XA144)Byg>/Trim71<Gt(XA144)Byg> PMID:19098426
- Fuz (fuzzy planar cell polarity protein): Fuz<em1(IMPC)Mbp>/Fuz<em1(IMPC)Mbp>
- Ctnnb1 (catenin beta 1): Ctnnb1<tm1.2Wvv>/Ctnnb1<tm1.2Wvv> PMID:21307168
- Slc25a1 (solute carrier family 25 (mitochondrial carrier, citrate transporter), member 1): Slc25a1<tm1b(EUCOMM)Wtsi>/Slc25a1<tm1b(EUCOMM)Wtsi>
- Pax6 (paired box 6): Pax6<em1(IMPC)Mbp>/Pax6<em1(IMPC)Mbp>
- Tfap2a (transcription factor AP-2, alpha): Tfap2a<tm1Will>/Tfap2a<tm2.1Will> PMID:25381013
- Mmachc (methylmalonic aciduria cblC type, with homocystinuria): Mmachc<tm1.1(NCOM)Mfgc>/Mmachc<tm1.1(NCOM)Mfgc> PMID:32941884
- Pak1ip1 (PAK1 interacting protein 1): Pak1ip1<mray>/Pak1ip1<mray> PMID:23935987
- Wdpcp (WD repeat containing planar cell polarity effector): Wdpcp<cys40>/Wdpcp<cys40> PMID:24302887
- Pcgf3 (polycomb group ring finger 3): Pcgf3<em1(IMPC)Bay>/Pcgf3<em1(IMPC)Bay>
- Nxn (nucleoredoxin): Nxn<tm1b(EUCOMM)Wtsi>/Nxn<tm1b(EUCOMM)Wtsi>; Nxn<em1(IMPC)J>/Nxn<em1(IMPC)J>; Nxn<em1(IMPC)Bay>/Nxn<em1(IMPC)Bay>
- Hesx1 (homeobox gene expressed in ES cells): Hesx1<em1(IMPC)J>/Hesx1<em1(IMPC)J>
- Pign (phosphatidylinositol glycan anchor biosynthesis, class N): Pign<em1(IMPC)Mbp>/Pign<em1(IMPC)Mbp>
- Shroom3 (shroom family member 3): Shroom3<m1Nisw>/Shroom3<m1Nisw>; Shroom3<em1(IMPC)Bay>/Shroom3<em1(IMPC)Bay>
- Cdk20 (cyclin dependent kinase 20): Cdk20<em1(IMPC)Bay>/Cdk20<em1(IMPC)Bay>
- b2b1511.1Clo: b2b1511.1Clo/b2b1511.1Clo
- b2b842Clo: b2b842Clo/b2b842Clo
- Morc2a (microrchidia 2A): Morc2a<em1(IMPC)Wtsi>/Morc2a<em1(IMPC)Wtsi>
- Esrp1 (epithelial splicing regulatory protein 1): Esrp1<em1(IMPC)Mbp>/Esrp1<em1(IMPC)Mbp>
- Rdh10 (retinol dehydrogenase 10 (all-trans)): Rdh10<trex>/Rdh10<trex> PMID:17473173; Rdh10<tm1.1Ics>/Rdh10<tm1.1Ics> PMID:21930923; Rdh10<tm2Ics>/Rdh10<tm2Ics> PMID:21930923
- Tulp3 (TUB like protein 3): Tulp3<tm1Jng>/Tulp3<tm1Jng> PMID:11406614
- Amt (aminomethyltransferase): Amt<em1(IMPC)Tcp>/Amt<em1(IMPC)Tcp>
- Ph (patch deletion region): Ph<e>/Ph<e> PMID:863250
- Gnb1 (guanine nucleotide binding protein (G protein), beta 1): Gnb1<em1(IMPC)Bay>/Gnb1<em1(IMPC)Bay>
- Kif15 (kinesin family member 15): b2b1117.1Clo/b2b1117.1Clo
- Ambra1 (autophagy/beclin 1 regulator 1): Ambra1<em1(IMPC)Bay>/Ambra1<em1(IMPC)Bay>
- Tbc1d32 (TBC1 domain family, member 32): Tbc1d32<b2b2284Clo>/Tbc1d32<b2b2284Clo>; Tbc1d32<em1(IMPC)J>/Tbc1d32<em1(IMPC)J>
- b2b1511Clo: b2b1511Clo/b2b1511Clo
- Rab34 (RAB34, member RAS oncogene family): Rab34<tm1b(EUCOMM)Hmgu>/Rab34<tm1b(EUCOMM)Hmgu>
- Ptov1 (prostate tumor over expressed gene 1): Ptov1<em1(IMPC)Bay>/Ptov1<em1(IMPC)Bay>
- Togaram1 (TOG array regulator of axonemal microtubules 1): Togaram1<em1(IMPC)J>/Togaram1<em1(IMPC)J>
- lgl (legless): lgl/lgl PMID:3406741
- b2b1117Clo: b2b1117Clo/b2b1117Clo
- Csgalnact1 (chondroitin sulfate N-acetylgalactosaminyltransferase 1): Csgalnact1<tm1.1Migar>/Csgalnact1<tm1.1Migar> PMID:30459452
- Mllt10 (myeloid/lymphoid or mixed-lineage leukemia; translocated to, 10): Mllt10<em1(IMPC)Mbp>/Mllt10<em1(IMPC)Mbp>
- Grhl2 (grainyhead like transcription factor 2): Grhl2<tm1.1Jane>/Grhl2<tm1.1Jane> PMID:20654612; Grhl2<Gt(E115B04)Wrst>/Grhl2<Gt(E115B04)Wrst> PMID:20978075; Grhl2<Gt(RRU622)Byg>/Grhl2<Gt(RRU622)Byg> PMID:20978075; 3 more
- Apaf1 (apoptotic peptidase activating factor 1): Apaf1<fog>/Apaf1<ytj> PMID:23892366
- b2b2362.2Clo: b2b2362.2Clo/b2b2362.2Clo

Further genes annotated to more specific terms (20):
- Fbxo11 (F-box protein 11)
- Cecr2 (CECR2, histone acetyl-lysine reader)
- Cdk13 (cyclin dependent kinase 13)
- Pdgfra (platelet derived growth factor receptor, alpha polypeptide)
- Nosip (nitric oxide synthase interacting protein)
- Tet1 (tet methylcytosine dioxygenase 1)
- Sumo1 (small ubiquitin-like modifier 1)
- Gtf2i (general transcription factor II I)
- Ski (ski proto-oncogene)
- Tacc3 (transforming, acidic coiled-coil containing protein 3)
- Alx3 (aristaless-like homeobox 3)
- Rgsc566
- Gtf2ird1 (general transcription factor II I repeat domain-containing 1)
- Dbf (doublefoot)
- Zeb1 (zinc finger E-box binding homeobox 1)
- b2b2696.2Clo
- Sp8 (trans-acting transcription factor 8)
- Nubp2 (nucleotide binding protein 2)
- knyn
- Br (brachyrrhine)

Phenotype: facial cleft
a cleft resulting from incomplete merging or fusion of any of the embryonic facial processes that normally unite to form the face
Identifier: MP:0008797
Synonyms: prosopoanoschisis; split face malformation; split-face malformation; Tessier Cleft
Parent terms: is a abnormal facial morphology
Child terms with annotated genes: midline facial cleft (25); oblique facial cleft (1)
